Organism: Homo sapiens
Source: MSigDB 2026.2.Hs, KEGG MEDICUS pathways

Members (12):
- KRT2 (keratin 2)
- FLG2 (filaggrin 2)
- FLG (filaggrin)
- KRT10 (keratin 10)
- PRSS8 (serine protease 8)
- PPP2CB (protein phosphatase 2 catalytic subunit beta)
- KRT1 (keratin 1)
- ASPRV1 (aspartic peptidase retroviral like 1)
- ST14 (ST14 transmembrane serine protease matriptase)
- FURIN (furin, paired basic amino acid cleaving enzyme)
- PPP2CA (protein phosphatase 2 catalytic subunit alpha)
- PCSK6 (proprotein convertase subtilisin/kexin type 6)

Set: KEGG_MEDICUS_REFERENCE_PROCESSING_OF_PROFILAGGRIN_TO_FILAGGRIN_AND_BINDING_TO_KERATIN_FILAMENTS
Pathway Definition from KEGG: Profilaggrin -- PP2A+FURIN,PCSK6+ASPRV1+PRSS8,ST14 -> FLG == (KRT1,KRT2+KRT10). Processing of profilaggrin to filaggrin and binding to keratin filaments. Pathway ID: N01930. Pathway type: Reference. Pathway class: nt06545 Cornified envelope formation.
Exact source: N01930
